Organism: Gallus gallus
Source: Gene Ontology annotations
Aspect: molecular function
Evidence codes: IEA electronic annotation

Genes annotated directly (3):
- ALKBH2 (alkB homolog 2, alpha-ketoglutarate dependent dioxygenase): enables, IEA
- BNC1 (basonuclin 1): enables, IEA
- DHX33 (DEAH (Asp-Glu-Ala-His) box polypeptide 33): enables, IEA

Further genes annotated to more specific terms (3):
GTF3C2 MAF1 MTOR

GO term: rDNA binding
Binding to a DNA sequence encoding a ribosomal RNA.
Identifier: GO:0000182
Synonyms: ribosomal DNA binding
Parent terms: is a sequence-specific double-stranded DNA binding
Child terms with annotated genes: 5S rDNA binding (3)
